Organism: Homo sapiens
Source: Enrichr library lncHUB lncRNA Co-Expression
Set type: genes whose expression correlates most with the named gene across public RNA-seq samples
Resource: https://amp.pharm.mssm.edu/lnchub/

Genes (100):
ACAP1, ADA, ADAMTS17, APBB1IP, ARHGAP15, ARL5C, ARPP21, ATP6AP1L, BCL11B, BHLHE23, C12orf42, C17orf67, CAMK4, CARMIL2, CBFA2T3, CCL25, CCR9, CD1A, CD1B, CD1C, CD1D, CD1E, CD2, CD247, CD3D,
CD3E, CD3G, CD4, CD5, CD6, CD7, CD8A, CD8B, CD8B2, CDKN2D, CEP128, CERKL, CTSV, CYP2U1, DGKA, DNTT, E2F2, ELOVL4, EPHB6, GMFG, GRAP2, GUCY2F, H1-10, HMGB2, ITK,
LAT, LCK, LEF1, LTB, MCPH1, MTRFR, MZB1, NEIL3, NFATC3, OR10K1, OR10R2, OR10T2, PAFAH2, PITPNM2, PSMB11, PTCRA, PTPN2, PVRIG, RAC2, RAG1, RAG2, RHOH, RNASEH2B, SASH3, SATB1,
SEPTIN1, SEPTIN6, SH2D1A, SH3TC1, SIT1, SLA, SLAMF1, SMPD3, STAG3, STMN1, TBATA, TBC1D10C, TCF7, TESPA1, TFDP2, THEMIS, TMEM131L, TMIGD2, TRAF3IP3, TRAT1, TTC24, UBASH3A, ZAP70, ZNF101, ZNF280D

Set: LINC02312
